marginal zone B cell differentiation
Macaca mulatta, Gene Ontology annotations

The process in which a B cell in the spleen acquires the specialized features of a marginal zone B cell. Marginal zone B cells are localized in a distinct anatomical region of the spleen that represents the major antigen-filtering and scavenging area (by specialized macrophages resident there). It appears that they are preselected to express a BCR repertoire similar to B-1 B cells, biased toward bacterial cell wall constituents and senescent self-components (such as oxidized LDL).

Identifier: GO:0002315
Synonyms: marginal zone B lymphocyte differentiation; marginal zone B-cell differentiation; marginal zone B-lymphocyte differentiation
Parent terms: is a mature B cell differentiation involved in immune response
Aspect: biological process
Evidence codes: IEA electronic annotation

Genes annotated directly: involved in, IEA (9):
PTK2B, DOCK10, DLL1, ADAM10, NOTCH2, CDH17, MFNG, TAOK3, LFNG
